# hyperoxia

Organism: Mus musculus
Source: Mouse Genome Informatics, Mammalian Phenotype annotations of single-gene genotypes

elevated concentration of O2 in the blood, alveoli or other tissues resulting in the increased pressure of this component of body gases

Genes whose perturbation gives this phenotype (4):
- Epo (erythropoietin): Epo<Tg(TAg/Epo)134.3LCPjr>/Epo<Tg(TAg/Epo)134.3LCPjr> PMID:15878311
- Hba-a1 (hemoglobin alpha, adult chain 1): Hba-a1<tm1Shs>/Hba-a1<+> PMID:12458204
- Hbb-b1 (hemoglobin, beta adult major chain): Hbb-b1<tm1Shs>/Hbb-b1<+> PMID:12458204
- Sod2 (superoxide dismutase 2, mitochondrial): Sod2<tm1Cje>/Sod2<tm1Cje> PMID:11677043

Identifier: MP:0002319
Synonyms: increased partial O2 level
Parent terms: is a abnormal oxygen level
